Regulon: MYB15 binding targets
Species: Arabidopsis thaliana
Database: Plant Cistrome DAP-seq (O'Malley et al. 2016)
Family: MYB
Product: myb domain protein 15
GEO sample: GSM1925409
Assay: DAP-seq on native, methylated leaf genomic DNA
Peaks: 584
Target rule: peak summit from 1,000 bp upstream to 200 bp downstream of the gene start

Genes with a peak near their start (181):
4CL1 ABCG26 ACLA-3 ADT6 AGP19 AGP30 AGP9 AK-LYS1 ALDH3H1 ALKBH2 APK AT1G01870 AT1G03506 AT1G05136 AT1G06550 AT1G06560 AT1G07860 AT1G12000 AT1G12451 AT1G12460 AT1G12570 AT1G12650 AT1G14170 AT1G15405 AT1G18735
AT1G19930 AT1G24600 AT1G25420 AT1G26515 AT1G28680 AT1G34300 AT1G35830 AT1G36675 AT1G44970 AT1G48830 AT1G67700 AT1G76065 AT1G76070 AT1G76550 AT2G01010 AT2G01020 AT2G01021 AT2G01023 AT2G04400 AT2G07687 AT2G07981 AT2G08986 AT2G14255 AT2G14692 AT2G14860
AT2G16760 AT2G18890 AT2G20710 AT2G21510 AT2G24700 AT2G25970 AT2G27285 AT2G28940 AT2G30850 AT2G31040 AT2G33705 AT2G36881 AT2G41170 AT2G43800 AT2G44130 AT2G45300 AT2G46120 AT2G46550 AT3G03990 AT3G04590 AT3G13227 AT3G22121 AT3G27570 AT3G33530 AT3G41761
AT3G41762 AT3G41768 AT3G41979 AT3G48840 AT3G52285 AT3G54085 AT4G02760 AT4G22320 AT4G22753 AT4G24070 AT4G25320 AT4G25707 AT4G28450 AT4G28460 AT4G36648 AT4G36945 AT4G39530 AT4G40085 AT5G01020 AT5G02580 AT5G14980 AT5G16330 AT5G16920 AT5G17210 AT5G18661
AT5G19485 AT5G24640 AT5G24650 AT5G24760 AT5G27889 AT5G27890 AT5G39410 AT5G40000 AT5G42830 AT5G43930 AT5G58020 AT5G60060 AT5G62210 AT5G66120 ATMS1 ATRAD17 BIN4 BIO1 BZIP17 C4H CB5-B cdc2cAt CINV1 CIPK18 CLUB
CM1 CP12-3 CSA1 DET1 DFR DHNAT1 EMB1144 FRS12 G6PD4 GEA6 GSTF9 GUN1 HCT IPK1 IPT6 IQD3 KAT5 KPHMT1 LLG2 LPLAT1 LysoPL2 MAPR3 MAT3 MEE32 MIND
MIR835 MS2 MTHFR1 MTHFR2 NF-YA6 NTT1 PAL1 PAL2 PCB2 PEX1 PFC1 PHOS32 PIP2;5 PMI1 PPa5 PRA1.B2 PRA1.G2 PRP39-2 RAD52-2 RARE1 SAH7 SAM1 SGB1 SK2 SNOR108
SUT4 TIL1 VPS60.1 WIN2 WRKY43 XBAT34
